hsa-miR-19b-3p
Homo sapiens, ENCORI (starBase), predicted sites supported by Argonaute CLIP-seq

Targets (1970):
AACS, AAGAB, AAK1, ABCA1, ABCD3, ABCE1, ABHD10, ABHD14B, ABHD17C, ABHD3, ABHD5, ABL1, ABRAXAS2, AC004687.2, AC004922.1, AC004997.1, AC010132.3, AC010463.1, AC012213.5, AC048338.1, AC068831.6, AC068946.2, AC132217.2, AC136475.9, AC244197.3,
ACADSB, ACBD3, ACBD5, ACD, ACO1, ACOX3, ACSL1, ACSL3, ACSL4, ACTB, ACTN1, ACVR1, ACVR1B, ADAMTS9, ADARB1, ADCY2, ADCY6, ADCY7, ADCY9, ADD3, ADGRF5, ADGRL2, ADIPOR2, ADNP, ADPRH,
ADRB1, ADRM1, ADSS2, AEBP2, AFAP1L1, AFF1, AFF3, AFG3L2, AFTPH, AGFG1, AGO1, AGPAT3, AGPAT5, AGRN, AK3, AK4, AKAP1, AKAP11, AL035461.3, AL049844.1, AL135905.2, AL157935.2, AL445685.3, ALDH1A3, ALDH3A2,
ALG13, ALG2, AMMECR1L, AMOTL2, AMPD3, ANGEL2, ANKIB1, ANKRD10, ANKRD12, ANKRD13C, ANKRD28, ANKRD34A, ANKRD50, ANKRD52, ANKS6, ANOS1, ANTXR1, ANTXR2, ANXA4, ANXA7, AP1G1, AP2M1, AP3S2, API5, APLN,
APMAP, APPL1, ARAP2, ARF3, ARF4, ARF6, ARFGEF1, ARFGEF3, ARFIP1, ARHGAP1, ARHGAP12, ARHGAP19, ARHGAP24, ARHGAP35, ARHGAP5, ARHGEF12, ARHGEF26, ARID1A, ARID4B, ARID5B, ARIH2, ARK2C, ARL13B, ARL6IP1, ARL8A,
ARL8B, ARMC8, ARPC1A, ARPIN-AP3S2, ARPP19, ARRDC3, ASAP1, ASAP2, ASB1, ASB7, ASB8, ASH1L, ASIC1, ATF2, ATG101, ATG14, ATG16L1, ATG2B, ATG4D, ATG5, ATG9A, ATL2, ATMIN, ATP11A, ATP11B,
ATP13A3, ATP2B1, ATP2B2, ATP2C1, ATP6V0D1, ATP6V0E1, ATP6V1A, ATP6V1B2, ATP6V1C1, ATPAF1, ATRAID, ATRN, ATXN1, ATXN1L, ATXN7L1, AUH, AZIN1, B2M, B3GALNT2, B4GALT1, B4GALT5, B4GALT6, BABAM1, BAG5, BAMBI,
BARD1, BAZ2A, BBX, BCAP29, BCAS1, BCAT1, BCL11A, BCL2L11, BCL3, BCL7A, BCL9, BCL9L, BEND3, BEND4, BET1, BEX3, BHLHE41, BICD1, BIRC6, BLCAP, BMP2K, BMP6, BMPR2, BNIP2, BRD10,
BRD3OS, BRK1, BROX, BRWD1, BRWD3, BTBD10, BTBD3, BTBD7, BTF3L4, BTG1, C12orf76, C21orf91, C22orf39, C2CD5, C2orf42, C2orf68, C2orf69, C5, C5orf24, CA13, CA8, CAB39, CACUL1, CADM4, CALD1,
CALM1, CALM2, CAMK2D, CAMK2N1, CAMSAP1, CAMSAP2, CAMTA1, CAND1, CANX, CAP1, CAPRIN1, CAPRIN2, CARHSP1, CARM1, CASK, CASP2, CASP8, CAST, CASTOR1, CASZ1, CAV2, CBFB, CBX1, CBX6, CBX7,
CBY1, CC2D1A, CCAR2, CCDC126, CCDC137, CCDC47, CCDC6, CCDC71L, CCDC8, CCL20, CCM2, CCN2, CCNA2, CCND1, CCND2, CCNL1, CCNT2, CCP110, CCSER2, CCT6A, CD164, CD200R1, CD22, CD34, CD46,
CD47, CD55, CD59, CD69, CD93, CDC27, CDC42BPA, CDC50A, CDC5L, CDC73, CDH13, CDK13, CDK18, CDK19, CDK2AP2, CDK5R1, CDK5RAP2, CDKN1A, CDS1, CDS2, CDV3, CEACAM1, CEBPG, CELF1, CELF2,
CELSR1, CEMIP2, CENPN, CEP120, CEP192, CEP350, CEP55, CERCAM, CGAS, CGGBP1, CGN, CHAC1, CHD2, CHD5, CHD9, CHERP, CHIC1, CHMP3, CHRM2, CHST15, CHUK, CIP2A, CIPC, CIT, CLCN3,
CLCN5, CLIC4, CLIP1, CLIP4, CLN6, CLOCK, CLSTN3, CLTC, CMPK1, CMTM4, CMYA5, CNEP1R1, CNIH4, CNOT4, CNOT6, CNOT6L, CNOT7, CNPY3, CNR1, CNTFR, COG3, COG5, COL11A1, COL25A1, COMMD3,
COMMD3-BMI1, COMMD8, COPS2, COQ10B, COX10, COX18, COX7A2L, CPA4, CPD, CPEB2, CPEB3, CPEB4, CPPED1, CRCP, CREB1, CREB3L2, CREB5, CREBL2, CREBRF, CRIM1, CRKL, CRLS1, CRY1, CS, CSE1L,
CSF1, CSF2RB, CSK, CSNK1A1, CSNK1G1, CSNK2A1, CSRNP1, CSRNP3, CTCF, CTDSPL2, CTSZ, CUL3, CUL4B, CUL5, CUX1, CXCL6, CYB561, CYB5R4, CYBC1, CYBRD1, CYLD, CYP2U1, CYSTM1, CYTL1, DAAM1,
DAAM2, DAD1, DAG1, DBF4, DBN1, DCAF7, DCAF8, DCBLD2, DCP2, DCPH1, DCUN1D1, DCUN1D3, DCUN1D4, DDA1, DDHD1, DDX17, DDX3X, DDX3Y, DDX46, DDX6, DEDD, DEF8, DEK, DENND10, DENND3,
DENND4C, DENND6A, DEPDC1, DERL1, DESI2, DHDDS, DHRS11, DHRS3, DHX33, DHX40, DICER1, DIP2B, DIPK1A, DIPK2A, DIS3L2, DIXDC1, DKK3, DLC1, DLG1, DLG5, DLX1, DMRT3, DMXL2, DNAAF9, DNAJA2,
DNAJB1, DNAJB14, DNAJC24, DNM1L, DNMBP, DOC2A, DOCK10, DOCK4, DOCK5, DPF2, DPP8, DPYSL2, DPYSL5, DSE, DSEL, DSN1, DST, DTNA, DUS4L-BCAP29, DUSP7, DUT, DYM, DYNC1LI1, DYNC1LI2, DYNLL2,
DYRK2, E2F2, E2F7, E2F8, EDARADD, EDEM1, EDIL3, EDN1, EEA1, EEF2K, EEIG1, EFHD2, EFNB2, EFR3A, EGLN3, EGR3, EIF1AX, EIF2AK1, EIF3E, EIF4A2, EIF4E2, EIF4G2, EIF5, EIF5A2, ELK3,
ELL2, ELMOD2, ELOA, ELOVL5, EMC10, EMCN, EML1, EMP1, ENC1, ENPP4, ENPP5, EOGT, EP300, EP400, EPAS1, EPB41L1, EPB41L4B, EPB41L5, EPC1, EPC2, EPDR1, EPG5, EPHA4, EPHB4, EPHX4,
EPN2, EPS15, ERAP1, ERBB3, ERBB4, ERBIN, ERCC4, EREG, ERI1, ERLIN1, ERP44, ESR1, ESYT1, ETNK1, ETV3, ETV5, EVI5L, EXOC5, EXOC7, EXOSC6, EXOSC7, F3, FAM107B, FAM114A1, FAM135A,
FAM168A, FAM169A, FAM20B, FAM219A, FAM222A, FAM222B, FAM241A, FAM43A, FAM53C, FAM8A1, FANCA, FAS, FASTK, FASTKD5, FAT3, FBL, FBLIM1, FBLN2, FBN2, FBXL20, FBXL5, FBXO10, FBXO28, FBXO45, FBXO8,
FBXO9, FBXW2, FDXR, FEM1C, FERMT2, FGB, FGF12, FGF13, FGFR3, FHIP2A, FHIP2B, FICD, FIRRM, FKBP15, FKBP4, FKRP, FLCN, FLNC, FLOT2, FMR1, FN3KRP, FNBP1, FNDC3A, FNDC3B, FNIP1,
FOSL1, FOSL2, FOXF2, FOXJ3, FOXO1, FOXP1, FOXP2, FOXQ1, FOXRED1, FOXRED2, FRAS1, FRK, FRMD6, FRS2, FRY, FRZB, FSD1L, FURIN, FUT4, FUT9, FXR1, FYCO1, FYRD1, FZD4, FZD6,
FZD8, G0S2, G3BP1, G3BP2, GABARAPL1, GABPB2, GAD2, GADD45A, GADD45B, GAK, GALNT1, GALNT13, GALNT4, GAP43, GAPVD1, GAREM1, GATAD1, GATAD2B, GATD1, GCC2, GCNT2, GDA, GDAP1, GET3, GFAP,
GFPT1, GGA1, GGA2, GID8, GIGYF1, GINS1, GIT2, GJA1, GLCCI1, GLE1, GLIPR1, GLS, GMFB, GNAQ, GNG2, GNL3L, GNPTAB, GOLGA7, GOLGA8A, GOLGA8B, GOLM2, GORASP2, GPAM, GPATCH8, GPBP1,
GPCPD1, GPER1, GPM6A, GPR137B, GPRC5A, GPT2, GRB10, GRHL2, GRIN2A, GRK3, GRK6, GRSF1, GSE1, GTF2A1, GTF2H1, GTPBP10, GUCD1, H4C14, H4C15, H6PD, HABP4, HADHA, HADHB, HAT1, HAUS7,
HBP1, HBS1L, HCCS, HCFC2, HDAC7, HDLBP, HEATR5B, HECA, HECTD2, HECTD3, HEG1, HELZ, HERPUD1, HHEX, HHIP, HIC1, HIF1A, HIF1AN, HIP1, HIPK1, HIPK2, HIPK3, HLF, HMGCS1, HNRNPA1,
HNRNPF, HNRNPLL, HNRNPU, HNRNPUL1, HNRNPUL2, HOMER1, HOXA3, HOXA5, HOXB3, HOXC8, HOXD1, HPCAL1, HPCAL4, HPRT1, HSD17B11, HSPA2, HSPA8, HSPB8, HTD2, HYAL1, IBA57, IBTK, ID2, ID4, IDS,
IER3IP1, IFITM1, IGF1, IGF2, IGF2BP1, IGF2R, IGFBP3, IGFBP4, IGFBP5, IGSF3, IKZF2, IL17RD, IL1R1, IL1RAP, IL24, IL2RB, IL6ST, ILF3, IMPDH1, INF2, INHBA, INHBB, INO80, INO80D, INSIG1,
IP6K1, IPMK, IPO8, IPO9, IREB2, IRF8, IRX4, ITCH, ITGA1, ITGA11, ITGA2, ITGA4, ITGA6, ITGB3, ITGB4, ITGB5, ITGB8, ITPK1, ITPKB, ITPR1, ITPRIPL2, ITSN1, ITSN2, IVNS1ABP, JADE1,
JAKMIP1, JARID2, JAZF1, JCAD, JMY, JTB, JUND, KANSL3, KAT7, KATNAL1, KBTBD6, KBTBD8, KCNAB2, KCNJ2, KCTD10, KCTD12, KDM2A, KDM5B, KDM6A, KHDC4, KHDRBS1, KIAA1191, KIAA1217, KIAA1671, KIAA2013,
KIF13A, KIF13B, KIF16B, KIF1B, KIF3A, KIT, KLF10, KLF11, KLF12, KLF13, KLF16, KLF3, KLF6, KLF7, KLF9, KLHDC2, KLHL11, KLHL15, KLHL20, KLHL21, KLHL28, KLHL3, KLHL42, KLHL8, KLLN,
KMT2A, KMT2C, KPNA1, KPNA4, KPNA6, KRIT1, LAMC1, LARS1, LBR, LCLAT1, LCOR, LCORL, LDAF1, LDLR, LDLRAD3, LEMD3, LGALSL, LIF, LIFR, LIMCH1, LIN54, LIN7C, LIN9, LIPA, LIPG,
LMLN, LMO4, LMTK2, LNPEP, LONP2, LONRF1, LONRF3, LPGAT1, LPIN1, LPP, LRCH3, LRIG1, LRIG3, LRP12, LRP2, LRP6, LRP8, LRRC41, LRRC8B, LRRFIP1, LSM12, LTBP1, LTO1, LUC7L, LUM,
LY75, LYSMD2, LYST, LYVE1, LZIC, MACIR, MAD2L1, MAFF, MAGOHB, MALT1, MAML1, MAML3, MAP1B, MAP2K1, MAP2K4, MAP3K1, MAP3K12, MAP3K14, MAP3K2, MAP3K20, MAP3K21, MAP3K5, MAP3K9, MAP4, MAP4K3,
MAP7, MAPK1, MAPK10, MAPK14, MAPK1IP1L, MAPK6, MAPK8, MAPRE3, MARCKS, MARK2, MASTL, MAT2A, MAT2B, MATN3, MB21D2, MBD2, MBD4, MBNL1, MBNL2, MBNL3, MCC, MCL1, MCPH1, MCRIP2, MDFIC,
MDM4, MECOM, MECP2, MED12L, MED13, MED13L, MED4, MED6, MED9, MEF2A, MEF2D, MEMO1, MET, METTL14, MEX3B, MEX3C, MEX3D, MFAP3, MFF, MFHAS1, MFN1, MFN2, MFSD2A, MGAT5, MGRN1,
MGST1, MICAL2, MID1, MID1IP1, MIER1, MIGA1, MIGA2, MINK1, MKRN1, MLEC, MLLT10, MLLT6, MLYCD, MMD, MMGT1, MMP3, MN1, MOB1B, MPHOSPH9, MPPED2, MPRIP, MPZL1, MREG, MRPL17, MRPL19,
MRPL35, MRPL50, MRPS11, MRTFB, MS4A1, MSI2, MSMO1, MTAP, MTCL1, MTCL2, MTF1, MTF2, MTMR1, MTMR10, MTMR4, MTMR6, MTMR9, MTRR, MTSS1, MTUS1, MTX3, MXD1, MXD4, MYBL1, MYCBP,
MYCL, MYLIP, MYO5A, MYO9B, MYT1L, NAA30, NAA50, NABP1, NACC1, NACC2, NAGA, NANP, NAP1L2, NAPB, NAPEPLD, NAV2, NAV3, NBEA, NBEAL2, NCBP2, NCKAP1, NCKAP5, NCKIPSD, NCOA1, NCOA4,
NDEL1, NDFIP1, NDFIP2, NDUFA10, NDUFB2, NECAB3, NECAP1, NEDD4L, NEDD9, NEMP2, NEXMIF, NF1, NF2, NFAT5, NFATC2IP, NFIA, NFIB, NFIC, NFIX, NID1, NIN, NIPA1, NIPAL2, NIPSNAP1, NKAPD1,
NLK, NME4, NME7, NOL10, NOTCH2, NPEPL1, NPNT, NPTN, NPTX1, NR1D2, NR2C2AP, NR3C2, NR4A2, NRARP, NRBF2, NRBP1, NRP1, NRP2, NT5C2, NTRK2, NUAK1, NUAK2, NUDCD3, NUDT10, NUDT8,
NUFIP2, NUP35, NUP50, NUP54, NUP58, NUS1, OCRL, OGG1, OLFM1, OLFM3, ONECUT2, ORC2, ORC6, OSBPL11, OSBPL1A, OTUB1, OTUD1, OTUD3, OTUD4, OTUD7B, OXR1, PABPC4L, PACS1, PAFAH1B1, PAFAH1B2,
PAFAH2, PAICS, PALLD, PAN3, PANK3, PANX1, PARD3, PARG, PARP1, PARVA, PATL1, PCDH10, PCDHA1, PCDHA10, PCDHA11, PCDHA12, PCDHA13, PCDHA2, PCDHA3, PCDHA4, PCDHA5, PCDHA6, PCDHA7, PCDHA8, PCDHA9,
PCDHAC1, PCDHAC2, PCGF2, PCGF5, PCLAF, PCMTD1, PCNA, PDCD10, PDE1C, PDE4A, PDE4B, PDE4D, PDE4DIP, PDGFB, PDGFRA, PDHA1, PDIK1L, PDRG1, PDSS2, PDZD11, PEA15, PEDS1-UBE2V1, PEG10, PEG3, PELI1,
PELI2, PEX26, PFKFB3, PFN1, PFN2, PGAP1, PGK1, PGM2L1, PGM3, PHACTR2, PHACTR4, PHAF1, PHAX, PHC3, PHF12, PHF13, PHF14, PHF20, PHF3, PHLDA1, PHLDA3, PHLDB2, PHLPP2, PHTF2, PI15,
PI4KA, PIANP, PIGA, PIGK, PIGS, PIK3CA, PIK3CB, PIK3R3, PIKFYVE, PIP4P1, PITPNA, PITX1, PJA2, PKDCC, PKM, PKNOX1, PLAGL2, PLAU, PLCB1, PLCL2, PLCXD2, PLEC, PLEKHB2, PLEKHF2, PLSCR4,
PLXDC2, PLXNA4, PMEPA1, PML, PNKD, PNPLA6, PNRC1, POC1B-GALNT4, PODXL, POGZ, POLD3, POLDIP3, POLE3, POLE4, POLI, POLR1F, POLR2D, POLR3E, PON2, POP7, POU3F2, PPARA, PPARD, PPARG, PPIG,
PPIL1, PPM1A, PPM1G, PPP1CC, PPP1R12A, PPP1R15B, PPP1R3C, PPP1R9A, PPP2R1B, PPP2R2A, PPP2R5A, PPP2R5C, PPP2R5E, PPP3R1, PPP6R1, PPP6R2, PPP6R3, PPTC7, PRC1, PRCP, PRDM1, PRDM2, PRDM6, PRELID3B, PREPL,
PRICKLE2, PRKAA1, PRKAB2, PRKACB, PRKAR1A, PRKAR2A, PRKX, PRLR, PRMT2, PRNP, PROX1, PRR14L, PRR5L, PRRG4, PRRT3, PRTG, PRUNE2, PSAP, PSD, PSD3, PSEN1, PSMA2, PSMD9, PTAR1, PTEN,
PTGES3, PTK2B, PTP4A1, PTPA, PTPN14, PTPN21, PTPN4, PTPRD, PTPRG, PXDN, PXYLP1, PYGO2, QKI, QRICH1, R3HDM1, RAB14, RAB15, RAB18, RAB1A, RAB21, RAB23, RAB2B, RAB30, RAB33B, RAB34,
RAB3GAP1, RAB5A, RAB5B, RAB8B, RABGAP1, RACGAP1, RAF1, RAI2, RALGPS1, RAN, RANBP6, RAP1A, RAP1B, RAP2B, RAP2C, RAPGEF2, RAPGEF6, RAPH1, RASA1, RASD1, RASGEF1A, RASGRF2, RASSF2, RASSF5, RB1CC1,
RBBP8, RBBP9, RBCK1, RBFOX2, RBM17, RBM20, RBM25, RBM38, RBM47, RBMS1, RBMX, RC3H1, RC3H2, RCOR3, RDH11, REEP1, REEP3, RELCH, RERE, REST, RETREG3, RFTN1, RFWD3, RFX1, RFX7,
RGL1, RGMB, RHEBL1, RHOB, RHOJ, RIC8B, RICTOR, RIMOC1, RIN2, RLIM, RMP64, RNF103-CHMP3, RNF11, RNF111, RNF145, RNF167, RNF19A, RNF213, RNF220, RNF38, RNF41, RNF44, RNMT, RNPEPL1, RO60,
ROBO1, ROCK1, ROGDI, ROR1, RORA, RPA2, RPAIN, RPL15, RPL7L1, RPP14, RPRD2, RPS4X, RPS4Y1, RPS6KA2, RPS6KA5, RRAGC, RRAGD, RREB1, RRM1, RRM2B, RRP15, RSRC2, RTCA, RTL8B, RTN1,
RTN4, RUSF1, RXRA, S100PBP, S1PR1, S1PR2, SACK1D, SACK1G, SACK1H, SACM1L, SACS, SAMD12, SAMD4A, SAMD8, SAMTOR, SAR1A, SAR1B, SASH1, SATB1, SATB2, SBF2, SC5D, SCAF11, SCAI, SCAMP1,
SCARA3, SCARB2, SCD, SCML2, SCN1A, SCN1B, SCN3B, SDC1, SDC4, SDE2, SEC11A, SEC16A, SEC23B, SEC61A1, SEC63, SECISBP2L, SEH1L, SEL1L, SEL1L3, SEMA4C, SEMA6B, SEMA6D, SEPHS2, SEPTIN11, SEPTIN7,
SERBP1, SERINC3, SERPINE1, SERTAD2, SERTAD3, SESN2, SESN3, SESTD1, SETD5, SETD7, SEZ6, SF3B3, SFMBT1, SGK1, SGTB, SH3BGRL, SH3BP4, SH3D19, SH3KBP1, SH3RF3, SH3TC2, SHANK2, SHCBP1, SHE, SHTN1,
SIK1, SIK3, SIN3B, SIPA1L1, SIRT5, SIVA1, SIX4, SKIDA1, SKIL, SKP1, SLAIN1, SLBP, SLC11A2, SLC12A2, SLC12A7, SLC16A10, SLC16A14, SLC1A2, SLC24A3, SLC25A12, SLC25A29, SLC25A32, SLC25A44, SLC2A1, SLC2A10,
SLC2A13, SLC2A4RG, SLC30A7, SLC35B4, SLC35F1, SLC37A1, SLC38A1, SLC38A2, SLC39A10, SLC43A2, SLC44A1, SLC46A1, SLC48A1, SLC49A4, SLC4A7, SLC60A2, SLC67A2, SLC6A11, SLC6A6, SLC6A8, SLC6A9, SLC7A11, SLC7A5, SLC9A1, SLC9A2,
SLC9A6, SLCO1A2, SLF2, SLMAP, SMAD2, SMAD4, SMAD5, SMARCA2, SMARCD2, SMCHD1, SMCR8, SMG1, SMIM14, SMOC1, SMOC2, SMURF2, SMYD2, SNAP23, SNAP91, SNAPIN, SNIP1, SNRPA, SNX17, SNX3, SNX5,
SOCS1, SOCS3, SOCS5, SOCS6, SOD2, SON, SORBS1, SOS2, SOWAHC, SOX12, SOX4, SOX5, SOX6, SP1, SPAAR, SPARC, SPART, SPATA2, SPHK2, SPIN4, SPIRE1, SPOCK1, SPOPL, SPRED2, SPRY4,
SPRYD3, SPTBN1, SPTLC1, SPTSSA, SPTSSB, SPTY2D1, SRGAP2, SRPK1, SRPK2, SRPX, SRSF2, SRSF6, SRSF7, ST3GAL1, ST3GAL5, ST6GALNAC6, STAM2, STARD13, STARD3, STAT2, STAT3, STAT5B, STC2, STEAP2, STIM2,
STIMATE, STK17B, STK24, STK26, STK3, STK35, STK38, STK4, STMN3, STOX2, STRN3, STX12, STX16, STX16-NPEPL1, STX3, STX6, SUB1, SUCO, SULF1, SUN1, SUPT4H1, SUZ12, SV2A, SWSAP1, SYBU,
SYN2, SYNM, SYNPO2, SYPL1, SYT1, SYT16, SZRD1, TAB1, TAB2, TACC1, TAF4, TAF4B, TANC1, TANGO2, TAOK1, TBC1D25, TBC1D4, TBC1D8, TBCEL, TBK1, TBL1X, TBL1XR1, TBX19, TCEA1, TCEA2,
TCF12, TCF4, TCF7L1, TCIM, TEAD1, TEK, TENT2, TENT5A, TENT5B, TENT5C, TERF2, TES, TET3, TEX2, TFB1M, TGFBI, TGFBR2, TGFBR3, TGFBRAP1, TGIF1, TGM2, TGOLN2, THBD, THBS1, THOP1,
TIA1, TIAM1, TIMM23, TIMP1, TIMP2, TIPARP, TK2, TLCD4, TLCD5, TLR7, TM2D2, TM9SF3, TM9SF4, TMBIM1, TMBIM6, TMED10, TMED7, TMEM106B, TMEM117, TMEM138, TMEM151B, TMEM167B, TMEM170A, TMEM170B, TMEM203,
TMEM245, TMEM25, TMEM250, TMEM45A, TMEM47, TMEM50B, TMEM63B, TMEM64, TMEM65, TMEM70, TMEM9B, TMF1, TMTC1, TNFAIP3, TNFRSF10B, TNFRSF12A, TNFRSF19, TNIP1, TNPO1, TNPO2, TNRC6A, TNRC6B, TNRC6C, TOGARAM1, TOM1L1,
TOM1L2, TOMM20, TOMM34, TOMM70, TOR1AIP2, TOR1B, TOX4, TP53, TP53INP1, TPCN1, TPM2, TPP1, TPRG1L, TRAK2, TRAPPC10, TRERF1, TREX2, TRIM14, TRIM2, TRIM23, TRIM3, TRIM33, TRIM37, TRIM4, TRIM59,
TRIM65, TRIM8, TRIOBP, TRPC3, TRPS1, TSC1, TSC22D1, TSHZ1, TSLIG3A, TSN, TSNAX, TSPAN12, TSPYL2, TSR1, TTC17, TTC9, TTYH3, TUB, TWF1, TXLNA, TXLNG, TXNDC12, TXNIP, UBAP2L, UBC,
UBE2A, UBE2D2, UBE2D3, UBE2K, UBE2V1, UBE2W, UBE3B, UBE4A, UBL3, UBN2, UBQLN1, UBR1, UBR7, UBXN7, UFM1, UHMK1, ULK2, UNC119B, UNC45B, UNC93B1, USP12, USP13, USP14, USP24, USP28,
USP31, USP32, USP33, USP37, USP48, USP8, VAMP1, VAMP2, VAMP3, VAPA, VAPB, VCAN, VCF1, VCPIP1, VEZT, VGLL3, VGLL4, VMP1, VPS13A, VPS13D, VPS26C, VPS33A, VPS35, VPS37A, VPS37B,
VSTM2A, WAC, WASL, WBP1L, WBP2, WBP4, WDFY3, WDR1, WDR20, WDR33, WDR44, WDR45B, WDR47, WEE1, WNK1, WNK3, WNT5A, WNT7B, WRN, WRNIP1, WWP1, XPO4, XRN2, XTBD1, XYLT2,
YES1, YIPF5, YIPF6, YOD1, YTHDF1, YTHDF2, YWHAB, YY1, ZBTB10, ZBTB11, ZBTB14, ZBTB18, ZBTB20, ZBTB4, ZBTB47, ZBTB7B, ZC3H14, ZC3HAV1, ZC3HAV1L, ZCCHC14, ZCCHC24, ZCCHC3, ZDHHC18, ZDHHC23, ZDHHC7,
ZEB2, ZER1, ZFAND5, ZFAND6, ZFHX4, ZFP91, ZFPM1, ZFPM2, ZFYVE26, ZFYVE9, ZHX3, ZIC5, ZKSCAN1, ZKSCAN8, ZMAT3, ZMYM2, ZMYM4, ZMYND11, ZNF10, ZNF107, ZNF12, ZNF134, ZNF141, ZNF148, ZNF180,
ZNF217, ZNF25, ZNF254, ZNF260, ZNF264, ZNF280B, ZNF282, ZNF3, ZNF317, ZNF367, ZNF417, ZNF451, ZNF469, ZNF480, ZNF507, ZNF516, ZNF518A, ZNF521, ZNF526, ZNF530, ZNF562, ZNF567, ZNF584, ZNF587, ZNF609,
ZNF618, ZNF621, ZNF644, ZNF678, ZNF680, ZNF70, ZNF711, ZNF714, ZNF721, ZNF736, ZNF738, ZNF746, ZNF772, ZNF800, ZNF81, ZNF827, ZNF831, ZNHIT6, ZNRF3, ZSCAN25
